GO term: peroxisomal-mitochondrial contact site
Species: Saccharomyces cerevisiae S288C
Database: Gene Ontology annotations
Description: An organelle membrane contact site between peroxisomal membrane and mitochondrial outer membrane.
Identifier: GO:0160189
Synonyms: PerMit contact; PerMit contact site
Parent terms: is a organelle membrane contact site
Aspect: cellular component
Evidence codes: IDA direct assay

Genes annotated directly (2):
- FZO1 (mitofusin): is active in, IDA PMID:29720625
- PEX34 (Pex34p): is active in, IDA PMID:29720625
